# regulation of GTP binding (GO:1904424)

Organism: Homo sapiens
Source: miEAA, GO Annotations indirect mature

microRNAs (82):
hsa-miR-4753-3p, hsa-miR-7159-5p, hsa-miR-136-5p, hsa-miR-3942-3p, hsa-miR-4709-5p, hsa-miR-18a-3p, hsa-miR-1236-3p, hsa-miR-181d-5p, hsa-miR-548t-5p, hsa-miR-181a-5p, hsa-miR-519a-3p, hsa-miR-186-5p, hsa-miR-3919, hsa-miR-302d-3p, hsa-miR-519c-3p, hsa-miR-302e, hsa-miR-181c-5p, hsa-miR-580-5p, hsa-miR-520d-3p, hsa-miR-548e-5p, hsa-miR-205-3p, hsa-miR-3185, hsa-miR-4768-5p, hsa-miR-1256, hsa-miR-519b-3p,
hsa-miR-93-5p, hsa-miR-6515-3p, hsa-miR-26a-5p, hsa-miR-6845-3p, hsa-miR-6833-3p, hsa-miR-372-3p, hsa-miR-520b-3p, hsa-miR-3187-3p, hsa-miR-302b-3p, hsa-miR-4529-5p, hsa-miR-3129-5p, hsa-miR-519d-3p, hsa-miR-17-5p, hsa-miR-5692a, hsa-miR-106b-5p, hsa-miR-6873-3p, hsa-miR-6835-3p, hsa-miR-302c-3p, hsa-miR-153-3p, hsa-miR-181b-5p, hsa-miR-4760-5p, hsa-miR-4272, hsa-miR-520c-3p, hsa-miR-520e-3p, hsa-miR-20a-5p,
hsa-miR-520a-3p, hsa-miR-4642, hsa-miR-8061, hsa-miR-505-3p, hsa-miR-20b-5p, hsa-miR-652-3p, hsa-miR-5680, hsa-miR-376a-5p, hsa-miR-199a-3p, hsa-miR-106a-5p, hsa-miR-373-3p, hsa-miR-324-3p, hsa-miR-509-3p, hsa-miR-1297, hsa-miR-155-5p, hsa-miR-541-5p, hsa-miR-24-3p, hsa-miR-21-5p, hsa-miR-199b-3p, hsa-miR-26b-5p, hsa-miR-1244, hsa-miR-4465, hsa-miR-4671-3p, hsa-miR-942-5p, hsa-miR-4262,
hsa-miR-6809-3p, hsa-miR-3160-5p, hsa-miR-526b-3p, hsa-miR-421, hsa-miR-3121-5p, hsa-miR-548az-5p, hsa-miR-302a-3p
